anterior commissure morphogenesis
Sus scrofa, Gene Ontology annotations

Generation of a long process of a CNS neuron, that carries efferent (outgoing) action potentials from the cell body in one half of the cerebral cortex towards target cells in the contralateral half. This axonal process is a member of those that make up the anterior commissure, a small midline fiber tract that lies at the anterior end of the corpus callosum.

Identifier: GO:0021960
Parent terms: is a central nervous system projection neuron axonogenesis; part of telencephalon development
Aspect: biological process
Evidence codes: IEA electronic annotation

Genes annotated directly (2):
- NFIB (nuclear factor I B): involved in, IEA
- DRAXIN (dorsal inhibitory axon guidance protein): involved in, IEA
